ATF3 (Homo sapiens): relations recorded in MSigDB transcription factor motif sets

ATF3 controls expression of ABCE1; ABHD16A; ABI3BP; ABLIM2; ABR; ACAP3; ACSBG2; ACTL7A; ACTL9; ACTR1B; ADAM11; ADAP1; ADARB2; ADCY8; ADGRG4; ADNP2; ADRA1B; AFF4; AGO2; AGPAT4; AHI1; AJUBA; AKAP12; AKAP3; AKIRIN1.
ATF3 controls expression of ALLC; ALS2; AMPD1; ANAPC10; ANGPTL2; ANKS1A; AP2A2; AREG; ARID4B; ARIH1; ARL4D; ASB17; ATG5; ATL2; ATP5F1D; ATP6AP1; ATP6V0C; AVPI1; BABAM2; BARHL1; BCL6; BNIP3L; BRAF; BRSK1; BSCL2.
ATF3 controls expression of BSDC1; BSND; C11orf87; C18orf54; C1orf116; C1orf35; C1orf43; C22orf31; C5orf46; CA12; CACNA1G; CALCA; CALM1; CAMK2D; CAPZA3; CARTPT; CBFA2T2; CBX8; CCDC54; CCDC86; CCIN; CCL4; CCN4; CCNA2; CCND1.
ATF3 controls expression of CCNI; CD2AP; CD37; CD74; CDC20B; CDC42; CDC42EP4; CDK13; CDKN1A; CDR2L; CDS1; CDX4; CELF3; CELSR3; CENPE; CFL2; CFTR; CH25H; CHD4; CHGB; CHMP1B; CHPF; CIMAP1C; CLCN4; CLCN5.
ATF3 controls expression of CLDN6; CLDN7; CLSTN3; CMSS1; CNN1; CNN3; COL6A3; CORO6; CPNE1; CREB5; CREBZF; CREM; CRH; CRLS1; CRX; CS; CSNK1G2-AS1; CSPP1; CTC1; CTNND1; CUZD1; CXCL16; CYLC2; CYLD; CYP11A1.
ATF3 controls expression of CYSTM1; DAAM1; DAAM2; DAPK3; DCDC1; DCTN1; DDX17; DDX19A; DDX28; DDX51; DENND2B; DEPDC4; DES; DHX36; DIO2; DLGAP4; DMP1; DNAI1; DNAI3; DNAJB4; DNAJB5; DNAJC1; DNAJC13; DNAJC14; DNAJC27.
ATF3 controls expression of DNAJC5B; DNTTIP1; DOK1; DTD2; DTL; DUS2; DUSP1; DUSP10; DUSP3; EEF2; EFS; EGFR; EHD1; EIF1; ELL2; ELOVL5; EPB41; EPHA2; ERCC6L2; ESM1; ESS2; EYA1; F2RL2; FAIM2; FAM131A.
ATF3 controls expression of FAM174A; FAM219A; FAM53C; FAM78A; FAM81B; FAXC; FBXO34; FBXW11; FEZF2; FFAR3; FGF12; FGF23; FGF6; FIGN; FLRT3; FLT1; FOS; FOSB; FOXD3; FOXRED1; FSCB; G3BP2; GAB2; GABARAPL1; GALNT15.
ATF3 controls expression of GAPDHS; GARIN1B; GBP5; GDNF; GEM; GGPS1; GLI1; GLOD4; GLT6D1; GLTP; GLYR1; GNB4; GNG3; GNL1; GPBP1; GPM6B; GPR162; GPR22; GPR3; GPR42; GPRASP2; GRIA4; GRIN1; GRK2; GSE1.
ATF3 controls expression of GTF2F1; GTF3C1; H4C5; HAND1; HAPLN1; HAS1; HAUS2; HBS1L; HCN4; HDX; HERC1; HHIP; HID1; HIPK1; HOOK1; HOXC10; HOXC4; HS3ST2; HS3ST3A1; HS6ST2; HSD11B1; HSP90AB1; ICA1; ID1; IFT43.
ATF3 controls expression of IGF1; IGF2R; IKBKB; IL11; IL13; IL21R; IL22; IL9; ILRUN; ING4; INSM1; IQCF1; IQGAP3; IRF2BPL; IRS4; IRX4; IRX6; ISL1; ITK; ITM2B; ITPRIP; IZUMO1; JUN; JUND; KBTBD12.
ATF3 controls expression of KCNA5; KCNF1; KCNK1; KCNK18; KCNK7; KCNN2; KCTD8; KICS2; KLF13; KLF9; KMT2E; KTN1; KYAT1; LDHA; LEMD1; LGR5; LIN54; LMCD1; LMO3; LMO4; LOXL3; LRRC57; LTBP1; MAF; MAFF.
ATF3 controls expression of MAG; MAML3; MANEAL; MAOA; MAP1B; MAP1LC3A; MAP3K13; MAP9; MAPK10; MAPRE1; MARCHF10; MBNL1; MBNL2; MCAM; MEX3D; MICALL1; MITF; MKNK2; MLF2; MMP12; MOB4; MRGPRF; MRM3; MRRF; MTSS1.
ATF3 controls expression of MXD1; MYL6; MYO7A; MYOCD; MYOZ2; MYT1; NCALD; NCDN; NCK2; NDEL1; NDST4; NDUFA10; NDUFB2; NEBL; NEUROD6; NF1; NFATC1; NOC4L; NOL4; NOVA2; NPPC; NR2E1; NSD3; NT5C1B; NTS.
ATF3 controls expression of NUBPL; NUP214; NUP42; NUP98; OGDH; OLFM1; OLFML2A; OLIG2; ORAI1; OSBPL9; OSR1; P2RX3; PACRGL; PAFAH1B1; PAK1; PAK3; PAK6; PAMR1; PARD6A; PBXIP1; PCSK1; PCSK2; PDGFA; PDLIM3; PDP1.
ATF3 controls expression of PEG3; PER1; PFAS; PHACTR3; PHOX2B; PICALM; PITPNA; PITPNC1; PITX2; PKP4; PLCD3; PLCZ1; PLEKHA1; PLN; PNMA3; PNMA6A; PNRC1; POGK; POLR2A; PPARGC1A; PPFIBP1; PPM1A; PPP1R15A; PPP2CA; PPP2R2A.
ATF3 controls expression of PPP2R5B; PPP2R5C; PRICKLE2; PRR3; PRSS12; PRSS27; PRX; PSMD3; PTH; PTHLH; PTPRC; PTPRU; QPCT; QSOX1; RAB11B; RAB1A; RAB25; RAB30; RAD23A; RAD51C; RAI1; RALGAPA1P1; RARB; RBKS; RBM18.
ATF3 controls expression of RBM3; RBP5; RCAN1; RCAN2; RCE1; RELA; RELB; RFX1; RHOJ; RING1; RIPOR1; RND2; RNF11; RNF14; RNF148; RNF166; RNF38; RNF44; RNF7; RPL4; RPL41; RPRD1A; RPS29; RPS2P45; RRAD.
ATF3 controls expression of RUNDC3A; RUNX1; RUSC1; RUSC1-AS1; SBF1; SCAMP5; SCG2; SCHIP1; SCN3B; SCP2D1; SCRT2; SDHB; SELE; SEMA4C; SENP2; SEPTIN4; SESN3; SEZ6L2; SGIP1; SGK2; SH3BGR; SIK1; SIPA1L2; SLC18A2; SLC25A25.
ATF3 controls expression of SLC35G3; SLC38A1; SLC38A6; SLC3A2; SLC44A4; SLC44A5; SLK; SLN; SNAP25; SNCAIP; SNX16; SORT1; SPAG6; SPAG9; SPATA2L; SPATA7; SPDYE1; SPEG; SPI1; SPMIP6; SPOCK2; SPRR1A; SPRY1; SRPRA; SST.
ATF3 controls expression of ST13; STAG2; STARD13; STAT3; STMN4; STRIP1; STX5; SULT2B1; SULT4A1; SUV39H2; SYNGR1; SYNGR3; TACC2; TAF11; TAGLN; TBC1D32; TBL1X; TENT4B; TES; TEX14; TFDP2; TGIF2; TGIF2LX; TGIF2LY; TGM1.
ATF3 controls expression of TH; THADA; THOC1; TIPRL; TJP1; TLX3; TMEM147; TMEM270; TMEM39A; TMEM59L; TMEM62; TNFAIP1; TNFRSF19; TNFRSF21; TOP1; TP53INP2; TP53TG5; TPM3; TPPP2; TPT1P8; TRAF4; TRAP1; TRIB1; TRIM39; TRIM8.
ATF3 controls expression of TSC22D1; TSC22D2; TSPAN7; TSPYL4; TTLL10; TUBB2B; UBAP1; UBE2B; UBE2H; UBQLN1; UBQLN3; UCN; UMPS; USP48; VGF; VIP; VPS37B; VRK3; WBP1L; WFDC3; WNT10A; WNT4; YME1L1; YTHDC2; YWHAZ.
ATF3 controls expression of ZBTB11; ZBTB18; ZBTB37; ZBTB4; ZC3H10; ZDHHC19; ZDHHC8; ZFAND5; ZFP36L1; ZFYVE27; ZIM2; ZKSCAN5; ZMYM2; ZMYND15; ZNF184; ZNF335; ZNF367; ZNF576; ZNF593; ZSWIM8; ZWILCH.
ATF3 has its expression controlled by ATF2 [PMID 12833146, 19255142, 19822663]; CEBPD; CREB1; DDIT3 [PMID 38282657]; ESRRA; FOXJ2; IRF1; IRF2; MEF2A; NFIL3; PAX2; SP1; SPZ1; SRF; TFCP2; ZBTB18; ZHX2.